Organism: Homo sapiens
Source: Enrichr library Rare Diseases AutoRIF Gene Lists
Set type: genes associated with a disease
Resource: https://amp.pharm.mssm.edu/geneshot/

Genes (69):
LARS1, FER, RYR1, STAT1, RAB27A, MYOD1, CD4, NSF, ANXA5, GNE, DMPK, CD86, TNF, MYOF, MTM1, RYR3, PARVB, GAL, C2, MYOM2, P2RX7, CAV3, RHO, CASQ1, DMD,
RHOA, CA2, VCP, RYR2, FAS, S100A10, ATG5, PROM1, UBC, TCAP, CD55, DCTN1, ANO5, HDAC6, DAG1, OTOF, NUCLEOLIN, APOE, TYR, CD19, MMD, MSN, CD28, RAC1, AHNAK,
CD34, ANXA2, CAPN3, NEDD4L, CTLA4, FKTN, SYTL2, CD14, TRIM72, TGFA, MMD2, REN, IRF1, SMPD1, DYSF, DYNC1LI2, MYH7, BIN1, CAVIN1

Gene set: Miyoshi myopathy
